HOA
Caenorhabditis elegans, Alliance of Genome Resources curated wild-type expression

Neuron class of one male-specific sensory neuron associated with hook sensillum, receptor anterior to cloaca in male.

Identifier: WBbt:0004762
Parent terms: is a HO neuron

Genes expressed here (10):
- dop-2 (Dopamine receptor 2): (Nematoda Life Stage, in situ reporter) PMID:26156999
- eat-4 (Major facilitator superfamily (MFS) profile domain-containing protein;putative vesicular glutamate transporter eat-4): (Nematoda Life Stage, in situ reporter) PMID:33378642
- osm-6 (Intraflagellar transport protein 52 C-terminal domain-containing protein): (Nematoda Life Stage, in situ reporter) PMID:19154732
- rig-6 (Contactin rig-6): (Nematoda Life Stage, in situ reporter) PMID:23123963
- avr-14 (Ig-like domain-containing protein;Neurotransmitter-gated ion-channel ligand-binding domain-containing protein): (Nematoda Life Stage, in situ reporter) PMID:26156999
- pkd-2 (Polycystin-2): (Nematoda Life Stage, in situ reporter) PMID:12411744; (Nematoda Life Stage, immunohistochemistry) PMID:12411744
- unc-7 (Innexin;Innexin unc-7): (Nematoda Life Stage, in situ reporter) PMID:26156999
- cysl-1 (Cysteine synthase 1): (Nematoda Life Stage, in situ reporter) PMID:22405203
- mab-21 (Protein male abnormal 21): (Nematoda Life Stage, in situ reporter) PMID:11500979
- ttll-11 (Tubulin polyglutamylase ttll-11): (Nematoda Life Stage, in situ reporter) PMID:29129530
